GO term: gluconokinase activity
Species: Schizosaccharomyces pombe
Database: Gene Ontology annotations
Description: Catalysis of the reaction: D-gluconate + ATP = 6-phospho-D-gluconate + ADP + 2 H+.
Identifier: GO:0046316
Parent terms: is a kinase activity; is a phosphotransferase activity, alcohol group as acceptor
Aspect: molecular function
Evidence codes: EXP inferred from experiment; IBA biological aspect of ancestor; IDA direct assay; IEA electronic annotation; IMP mutant phenotype

Genes annotated directly (1):
- idn1 (gluconokinase): enables, IMP PMID:28667014; IDA PMID:7840611; IDA PMID:7840612; EXP PMID:9872416; 2 more
